WAY-647229
Homo sapiens, Probes & Drugs

Targets (12):
- HPGD (15-hydroxyprostaglandin dehydrogenase): biochemical pActivity 4.45
- ESR2 (estrogen receptor 2): biochemical pActivity 5.51
- POLB (DNA polymerase beta): biochemical pActivity 5.0
- ALOX15 (arachidonate 15-lipoxygenase): biochemical pActivity 4.7
- KDM4E (lysine demethylase 4E): biochemical pActivity 4.45
- ALDH1A1 (aldehyde dehydrogenase 1 family member A1): biochemical pActivity 4.4
- KMT2A (lysine methyltransferase 2A): biochemical pActivity 4.85
- FFP: biochemical pActivity 4.4
- HSD17B10 (hydroxysteroid 17-beta dehydrogenase 10): biochemical pActivity 4.5
- CTDSP1 (CTD small phosphatase 1): biochemical pActivity 5.34
- MEN1 (menin 1): biochemical pActivity 4.85
- ESR1 (estrogen receptor 1): biochemical pActivity 5.32
